Organism: Canis lupus familiaris
Source: Gene Ontology annotations
Aspect: biological process
Evidence codes: IEA electronic annotation

Genes annotated directly (3):
- CLEC7A (C-type lectin domain containing 7A): involved in, IEA
- ADGRB1 (adhesion G protein-coupled receptor B1): involved in, IEA
- COLEC12 (collectin subfamily member 12): involved in, IEA

Further genes annotated to more specific terms (1):
SCARB1

GO term: phagocytosis, recognition
The initial step in phagocytosis involving adhesion to bacteria, immune complexes and other particulate matter, or an apoptotic cell and based on recognition of factors such as bacterial cell wall components, opsonins like complement and antibody or protein receptors and lipids like phosphatidyl serine, and leading to intracellular signaling in the phagocytosing cell.
Identifier: GO:0006910
Synonyms: recognition of phagocytosed substance by phagocytic cell
Parent terms: is a cell recognition; part of phagocytosis
Child terms with annotated genes: recognition of apoptotic cell (1)
